GO term: protein K33-linked deubiquitination
Species: Mus musculus
Database: Gene Ontology annotations
Description: A protein deubiquitination process in which a K33-linked ubiquitin chain, i.e. a polymer of ubiquitin formed by linkages between lysine residues at position 33 of the ubiquitin monomers, is removed from a protein.
Identifier: GO:1990168
Parent terms: is a protein deubiquitination
Aspect: biological process
Evidence codes: IEA electronic annotation; ISO sequence orthology; ISS sequence or structural similarity

Genes annotated directly (4):
- Yod1 (YOD1 deubiquitinase): involved in, ISS; IEA; ISO
- Zranb1 (zinc finger, RAN-binding domain containing 1): involved in, ISS; IEA; ISO
- Usp38 (ubiquitin specific peptidase 38): involved in, IEA; ISO
- Otud6a (OTU domain containing 6A): involved in, ISS; IEA; ISO

Genes annotated directly: acts upstream of or within, ISO (5):
Nlrp4f Nlrp4a Nlrp4c Nlrp4b Nlrp4e
